Organism: Homo sapiens
Source: Enrichr library Rummagene signatures
Set type: gene sets mined from supplementary tables of open-access papers
Resource: https://rummagene.com/

Labelled up (198):
ADM, ADORA2B, AGR2, AHR, AMPH, ANKRD1, ANXA1, APBB2, AREG, ARL4A, ASS1, AUTS2, AXL, AZGP1, BCAR3, BCL10, BIRC2, BMP4, CALB1, CAMK1, CAND2, CAT, CCN1, CD24, CD9,
CDC50B, CDH11, CDH13, CDKN2A, CDKN2D, CEACAM1, CEACAM5, CEACAM6, CEACAM7, CEMIP, CFB, CHKA, CLDN3, CLIP3, CNN3, CNR1, COL13A1, COL17A1, COL1A2, COL3A1, CORO2A, CPE, CRIM1, CRYBG1, CST6,
CTNNBIP1, CXADR, DAAM1, DHRS3, DKK1, DMD, DSC2, DSP, EDIL3, EFEMP1, EFNB2, EGFR, ELF4, ENPP4, EPCAM, EXPH5, F3, FBLN2, FHL2, FOXN3, FYN, G0S2, GLUL, GP1BB, GPSM2,
GRIK2, H2AC4, H2AC8, HAPLN1, HDAC9, IFI27, IFI27L1, IFI27L2, IGFBP6, IL18, INHBB, INPP1, IRF1, ITGA2, ITGB4, KAT5, KHDRBS3, KLF5, KLK1, KLK10, KRT15, KRT18, KRT19, LAMB2, LAMP3,
LHFPL2, LOXL1, LPCAT4, LRIG1, LRRC42, LSR, LTBP1, LZTS3, MAFF, MAP3K5, MARCKS, MARK2, ME3, MEIS2, MEST, MISP, MMP1, MSLN, MTAP, MYCL, MYCLP1, MYOF, NDC80, NEBL, NKX2-1,
NMNAT2, NMU, NR2F1, NR2F2, OIP5, OLFML2A, PITX1, PLAU, PLCE1, PODXL, PPARD, PPARG, PPL, PRDX2, PRSS1, PRSS2, PRSS3, PRSS3P2, PSG1, PSG3, PSG4, PSG6, PSG7, PSG8, PSG9,
PTK7, PTN, PTPRH, RABGAP1L, RAMP1, RBP1, REEP2, RNASE4, RNF11, RP2, RRAS2, SAP30, SCG2, SCNN1A, SCRN1, SDC4, SERPINB5, SH3GLB1, SLC16A2, SLIT2, SMAD6, SMAGP, SOX9, SPINT2, SPRY2,
SULF1, SUN1, SYNJ2, TACSTD2, TGFBI, THOC1, TJP2, TOX3, TPBG, TSPAN8, TUBA4A, UCHL1, UGT8, UNC13B, UQCRH, UQCRHL, USP1, VASP, VIPR1, YAP1, YES1, ZNF185, ZNF878

Gene set: PMC8519939-41525 2021 248 MOESM5 ESM.xlsx-P53 DN V1 UP-Ensemble Gene ID
Study: PMC8519939
